Transcription factor: E2F5 (E2F transcription factor 5)
Species: Homo sapiens
Database: TFLink, small-scale evidence

Targets (4):
- MYC (MYC proto-oncogene, bHLH transcription factor): inferred by curator [KEGG_via_DoRothEA, TRRUST]; PMID 17132729, 29087512, 27899662
- LOXL2 (lysyl oxidase like 2): inferred by curator [TRRUST]; PMID 29087512, 20012301
- FSHR (follicle stimulating hormone receptor): inferred by curator [TRRUST]; PMID 11883315, 29087512
- ASF1B (anti-silencing function 1B histone chaperone): inferred by curator [TFactS_via_DoRothea]; PMID 22761861, 17328667
